microtubule organizing center
Homo sapiens, COMPARTMENTS (Jensen lab), experiments channel; confidence from 1 to 5

An intracellular structure that can catalyze gamma-tubulin-dependent microtubule nucleation and that can anchor microtubules by interacting with their minus ends, plus ends or sides.

Identifier: GO:0005815
Synonyms: microtubule organising centre; MTOC
Parent terms: is a cellular anatomical structure; part of microtubule cytoskeleton
Child terms with annotated genes: centrosome (310)
Aspect: cellular component
Further genes annotated only to more specific terms: 306

Genes annotated directly: confidence 1, HPA (43):
SHD, PNPLA7, TRAF3, BBOF1, IFT43, TOM1, NEFH, TAF1D, PHF7, C2CD3, TGFB3, PODXL, KEAP1, MMP15, CASP8, TIPARP, OGT, CCDC15, MIEN1, CYB5B, TET2, VLDLR, YIF1A, ATP11B, LRIF1,
PRSS8, MYOG, HEY1, DNAL1, ZNF408, GSDMC, CEP68, ROBO2, CCDC66, MYO5A, RIOK3, DNAJC5, PXK, GAS6, TLN1, MICALL2, C2CD5, SLC35F1

Genes annotated directly: confidence 2, HPA (55):
ADGRB2, AK5, ANKAR, ATF4, ATG4A, BCO1, CCDC57, CENPU, CEP128, CEP97, CGAS, COL21A1, DDHD2, DLGAP5, DYNC2I1, ETFRF1, FAM184A, FBXO22, FLII, FNIP2, HAUS6, HOOK3, INPP1, JAZF1, KATNA1,
KCTD4, KDF1, KIF5B, LAS1L, LATS2, LMTK2, LYST, NDRG2, NECTIN3, NTRK3, OAZ1, PDGFA, PIBF1, PLA2G6, PRKAR2A, PTAR1, RAB11A, RAB11FIP3, RAB11FIP5, RASEF, RBM39, RIMKLB, RPP25, SCN4A, SNX21,
ST8SIA2, TRAPPC14, TUB, UXT, ZMYM1
